CDKL1 (cyclin dependent kinase like 1)
Homo sapiens, KEA3, HIPPIE library

Content: binding partners from HIPPIE

Interacting proteins (12):
ANKRD28 CDC37 CDKL1 CDKL4 EDIL3 FKBP5 FOXR1 PSMB5 SIRT1 SUPT5H TGFBR1 TRIP6
